regulation of hair cycle by canonical Wnt signaling pathway (GO:0060901)
Homo sapiens, miEAA, GO Annotations indirect mature

microRNAs (3):
hsa-miR-132-3p hsa-miR-9-5p hsa-miR-335-5p
